# ZNF782 (zinc finger protein 782)

Organism: Homo sapiens
Source: ChEA3 tissue library, retina
Content: genes co-expressed with the factor in samples of this tissue

Co-expressed genes (300):
SFMBT2, LRRC37A15P, USH2A, CATSPERT, RIMS2, STPG2, KRT8P46, DNAAF11, TIGD4, ULK4, VWA8, FAM169A, DISC1, SLC4A7, DNAH7, FMN1, CAMSAP1, ANO2, HECTD1, TULP4, THSD1, THSD7B, CFAP47, PARGP1, GUCA1B,
SYDE2, FSBP, AL356053.1, RALGAPA1, BBS9, ITPR2, CNKSR2, PCDH15, RASSF2, RAD54B, AIPL1, ARL13B, CEP192, RP11-582E3.4, EXOC6, RBP3, ZPBP, DPY19L1P1, LMTK2, AGTPBP1, LIFR, CCDC7, PDE6B, SCAPER, GUCY2F,
PDE6A, MAP3K1, DGKE, FSCN2, PRELID2, IMPG1, ZNF544, SV2B, WDR7, LNP1, ABCD2, CEP112, NKAPL, GUCY2D, ROM1, RGS9, TMED4, WDR20, VPS37A, MTMR7, CPEB3, SLC4A10, TMEM232, ELOVL4, RP11-403I13.4,
RIMS1, SLC25A25, PRPH2, KCNV2, TMEM215, OR3A2, CNGA1, WDR47, DNAI7, AQP4, EGF, RP3-400B16.2, LRRC39, KLHL34, KLHL8, ZNF91, RP4-791K14.2, TMEM237, TRPC1, PHLPP2, ZDHHC2, AL513412.1, CCSER1, LHFPL3, GABRG1,
DMD, BBS7, YPEL2, PDE8A, CACNA1F, ANKRD12, DDC, LRIT1, OXR1, SYNPR, RP11-206L10.8, KCNA5, FABP12, RP5-1136G13.1, HIPK3, GUCA1A, TTC39C, KRT18P33, ALDOC, PLA2G12B, SERINC4, TRAJ45, PLCH2, GABRA1, GPR160,
SIPA1L2, LYST, GNB1, ZC3H6, NRL, RABGEF1, MYNN, SAG, CDKL4, RS1, EML6, GAD1, SPHKAP, FBXL17, ATP8A2, FRMPD2, SERPINI1, CEACAM16, MCUR1, ELSPBP1, TLCD5, RNF170, OMA1, FAM171B, PANK4,
AKR1E2, OR5P3, SETD3, GRK7, AC007389.1, GLUL, PIWIL4, MTA2, DENND4A, NKIRAS1, CCDC146, ZNF800, KIAA0513, IFT70A, TRAJ44, ABCA4, HTR4, TJP2, JAK2, ACSL6, PNRC1, GNAT2, CA2, RP11-667F9.1, ARSG,
HOOK1, TRAJ46, DYNC2H1, ZNF564, SERF1A, GNAT1, RGS9BP, RHO, FAM149A, BHLHE23, MYO3A, TMEM196, KCNH5, SPTBN5, CCSAP, C2orf42, CARTPT, RRH, KCNJ14, FGD4, PPP2R2B, RPL23AP76, UNC119, GDF10, SH3TC2,
DDB1, CACNB2, SNX29, SWT1, SLC6A6, USH1C, RP5-1187M17.10, HMGCLL1, SUSD3, ALMS1, ZZZ3, CRY2, BBS12, LPGAT1, TRAJ19, DRD1, MOAP1, GLMN, ARL4D, DNAJC5, SYP, RP1L1, SOWAHA, HPCAL4, ATXN1,
TTBK2, CNNM4, TRAJ43, SLC12A5, C1orf141, BMS1P7, LIN7C, TRAJ39, TRAJ38, PAIP2B, HS6ST1, CDK13, SLC34A1, TRAJ33, CCDC87, SCAF8, PCP2, AC011330.5, CFAP210, ADD1, CLUL1, KRT222, AC073464.4, MEF2C, PEX14,
GPR37, GRK1, MTUS1, GRK4, DNM3, FRMPD1, SCG2, CLCN4, ELMOD1, TULP1, GPR137B, NEURL1, RP11-382M14.1, ARHGAP10, SLC16A14P1, SIK2, ABHD17B, NXNL1, BRD10, DUSP10, RP11-237P21.1, FAIM, CHD9, ACSL3, CABP4,
FUNDC2P3, SLC24A1, GLB1L2, CTNNA2, PLCXD2, GASK1A, ENO1P4, SSX2IP, PRR35, DNAJC6, NSF, CDKL2, CPLX4, ARHGAP12, RP11-481N16.1, CCDC177, ARFGEF1, TRDN, LRRIQ1, CADM2, SCLT1, NSFP1, TF, GPATCH11, IGSF11
